Organism: Homo sapiens
Source: Harmonizome dataset HPO Gene-Disease Associations
Set type: phenotype
Association: gene-phenotype associations by mapping disease genes to disease phenotypes
Measurement: association by data aggregation

Genes (15):
AMER1, CHD7, FREM1, KMT2D, MED12, MNX1, NBN, PIGN, PIGO, PITX2, RIPK4, SALL1, SALL4, SEMA3E, TBX3

Gene set: anal stenosis
Abnormal narrowing of the anal opening. (Human Phenotype Ontology, HP_0002025)
Link: http://compbio.charite.de/hpoweb/showterm?id=HP:0002025
